Scaphocephaly, Maxillary Retrusion, and Impaired Intellectual Development
Homo sapiens, Rat Genome Database disease ontology annotations

Identifier: DOID:9000967
Synonyms: Scaphocephaly, Maxillary Retrusion, and Mental Retardation
Parent terms: is a intellectual disability; is a craniosynostosis; is a Retrognathia
Evidence codes: EXP inferred from experiment; IAGP association of genotype and phenotype

Genes annotated directly (1):
- FGFR2 (fibroblast growth factor receptor 2): EXP from CTD; IAGP from OMIM; IAGP from ClinVar PMID:10067911; 7 more
